Organism: Homo sapiens
Source: miEAA, miRBase Seed family mature

microRNAs (1):
hsa-miR-3622a-5p

microRNA set: AGGCACG
